Set: PMC3152897-1755-8794-4-59-S2.XLS-Module10-RIPK2 RIPK2
Species: Homo sapiens
Database: Enrichr library Rummagene kinases
Study: PMC3152897
Set type: gene sets mined from supplementary tables of open-access papers
Resource: https://rummagene.com/

Genes (486):
RPS6, MCM5, LINC02210-CRHR1, TBCD, RPS20, RIPK3, EPRS1, RPLP2, TFG, RAP1BL, ATAD3B, NIF3L1, ZBP1, HSPA9, SERPINB4, COMMD1, TRPM6, PSMF1, UBE2Z, PRKACA, EEF1A2, MYH9, IFT54, CCT7, KCTD12,
MYLK2, FATE1, TUBB3, GAPDH, GLUD2, CCT4, BANP, TUBA1A, PRKCQ, STAU1, RPL14, RPLP0, AKAP8L, SPTAN1, CLTC, RPS10, RPS16, S100A7P3, SKP1, RPL24, RPAP3, TNFRSF19, EPB41, COMMD10, CDC37,
YBX3, ATAD3A, CARD11, RAI14, CCT2, RPL38, DTNB, MARK3, RPL3, ANKHD1-EIF4EBP3, RPL23, MAP3K14, ELOA, APEX2, MAP3K3, PPP6R1, SFPQ, CKB, UTP20, POM121C, PYGM, CNOT9, EDAR, CCT8, MAP4K2,
SPRR3, ENKD1, CNBP, CCAR2, KIAA0408, UBE2L6, TNF, RAD23A, LZTS2, ATP2A1, DHX9, RPL9, BCL10, SNRPF, RSL1D1, CALM3, CDK5RAP3, S100A7, FAM120B, TELO2, MYL9, XPNPEP3, LDHB, GNB1, TIFA,
SPRY2, KRT18, UBR5, DBT, SPAG9, NECAP2, ST13P5, YWHAE, BAG2, TPM1, COMMD2, TMOD3, SCRIB, LLGL1, RPS24, GLUD1, LGALS7B, ZFAND6, H1-2, SUGT1, HNRNPU, ANKHD1, NONO, MEN1, SLC1A3,
UBA52, HNRNPA1, CHUK, BYSL, RPS14, RPS12, TIMM50, KPNA3, SLC1A5, HSPA5, HEATR6, RUVBL2, ATAD3C, PAPOLA, DDOST, TPX2, DNAAF10, TRADD, TCP1, LNX1, COPA, ZIC2, MARK2, ENO1, GNB4,
CAPZA1, ZNG1F, XPOT, TGM2, TBK1, SEC16A, CCDC50, CDIPT, RIBC2, SQSTM1, FBXO28, EDA, APIP, RPS27A, RPL10A, PFDN4, NUCLEOLIN, RPL13, LGALS7, AFG3L2, SCO2, CPVL, ECPAS, ESYT1, IKBKB,
POM121, MAP2K5, TUBB2B, ATRIP, ACTN4, FXR2, RPL6, MYO1C, RPL4, RPS27, RWDD3, HNRNPM, SKIC8, AIFM1, HSPA2, ST13P4, ATP5F1D, CSNK1A1, HSPA1L, RPL27, COMMD8, CDCA3, CRHR1, RPS23, DNAJB4,
VPS25, EXOSC10, LYZ, MAP3K7, PTPRF, TXLNA, COPB1, ATP5F1A, GPS1, RPL10L, DNAJA1, UXT, BAHD1, TCEA2, IARS1, DDX21, MYO18A, H2AC4, CCT3, DBN1, MYO1A, ABLIM1, TRPC4AP, RPS4X, USF1,
ZNF205, PRKDC, XRCC5, FKBP5, PPP1R12A, MYH10, MALT1, KANSL1, CAD, SCIN, ATP1A1, SPTBN1, PLA2G4A, COMMD5, RPS3A, KRT10, ILF2, ITPK1, RPL5, RPS8, SLC25A4, COMMD4, LGALS2, CCDC33, WDR37,
ANKRD17, PFDN6, LTBR, REL, CCT5, GLG1, ZNG1A, UBC, KPNA1, RPS5, TUBA1C, ZNG1C, HSP90AB3P, COMMD7, EFTUD2, UBL4A, RPS18, GNAI2, ARRB2, ADCYAP1R1, LIMA1, POLRMT, RUVBL1, TUBB, MPRIP,
MAP3K1, GEMIN4, NFKBIB, IPO7, USO1, PPP1CC, TRAF1, DSP, RPL30, RPL37AP8, CRY1, NLK, COMMD6, ZNG1B, HSP90AA4P, DDX3X, PARP1, RPL27A, EMC2, HNRNPH1, CALCOCO2, IRS4, BAG5, ELP3, NFKBIA,
PDRG1, RARS1, THAP7, CFL2, DCAF7, TUBA3D, TRPM7, MYO6, ERLEC1, HNRNPA3, RIPK1, TRIM38, YJU2B, HSPA8, KIF14, PYCR2, RPL11, PPP6R2, UBXN11, HADHA, STUB1, CD69, FBXW11, CCAR1, CNTN2,
TRAF2, RPL37A, RELB, MYBBP1A, DDX5, MAP3K8, BTRC, NFKBIE, FAU, HNRNPA1L2, OPTN, GNAI3, TNFRSF1B, AATF, NFATC2, COMMD9, TRAF3, ST13, TAB1, HINFP, F7, IPO8, UACA, SERPINB3, SOX30,
LTA, PIH1D1, GNG12, PLOD1, IKBKG, MON2, RPS13, MED19, TAB2, PDCD11, EPPK1, RGS14, PPP1CB, CORO1C, POM121B, RHEB, GOLGA3, RPLP0P6, VIPR1, YBX1, TCEANC, MYL6B, IKZF4, USP2, TNFRSF1A,
RPS11, ACTG1, RPL7, MYL12B, ATF4, MATR3, DAP3, USP1, MYO1B, ZBTB43, IRF4, RELA, HSPA4, TUBA3C, RPL15, RFX3, MYL12A, CARD19, HSP90AA1, PHGDH, AFF4, VBP1, SLC25A3, CHMP2B, RHEBL1,
FBF1, NT5DC2, ELP1, HSPH1, NAP1L1, ATP2A2, ATG16L1, RPS17, DLGAP5, SPECC1L, USP45, PFKL, RAP1B, TRAF7, ANP32A, ANP32CP, RRP12, COMMD3, AIF1L, S100A7A, AGO3, LGALS3BP, SETD5, SPG21, AASDHPPT,
NFKB2, IQGAP1, HNRNPA1L3, ZNF646, BASP1, SSR4, RCN2, HSP90AB1, RPS15A, HADHB, GORASP2, AURKA, TRIM31, IRF7, NFKB1, FAM107A, TNIP2, TRPT1, SEC61A1, IPO5, C1QBP, MYO1D, CANX, TUBB6, RPL7A,
H2AC8, TRAP1, TANK, FASN, DDB1, HOXB7, PRKAB1, GART, E2F1, ZNG1E, CCT6A, NUDT18, TNIP1, ANKRD28, TSR1, PPP6R3, AZI2, SLC25A5, UBE2G2, ZBTB25, COPS5, RPL18, MYL6, RPS3, GCN1,
NOP2, VIM, RPS27L, VRK2, TUBA8, PPP1R9B, ZC3H12A, IQGAP2, DNAJC7, PSMD13, HAX1
